Organism: Homo sapiens
Source: GTRD 20.06 (part 3 of 3)
Method: at least one ChIP-seq meta-cluster of the factor in the promoter, -1000 to +100 bp from the transcription start site

Bound genes, continued:
PDSS2, PDXDC1, PDXDC2P, PDXDC2P-NPIPB14P, PDXK, PDXP, PDXP-DT, PDZD8, PECAM1, PECR, PELI1, PELI2, PELI3, PELP1, PELP1-DT, PEMT, PEPD, PER1, PES1, PET117, PEX10, PEX12, PEX16, PEX2, PEX26,
PEX3, PEX5, PEX6, PEX7, PFDN4, PFDN6, PFKFB2, PFKM, PFKP, PFN1, PFN2, PGAM1, PGAP2, PGAP3, PGBD2, PGBD4, PGD, PGK1, PGLS, PGLS-DT, PGM1, PGM2L1, PGM3, PGM5P3-AS1, PGP,
PGPEP1, PGRMC2, PGS1, PHAF1, PHAX, PHB1, PHB2, PHC1, PHC2, PHF10, PHF11, PHF12, PHF19, PHF21A, PHF23, PHF3, PHF5A, PHF7, PHF8, PHIP, PHKG2, PHLDA1, PHLPP2, PHOSPHO2, PHPT1,
PHRF1, PHTF2, PI4KB, PIAS1, PIAS2, PIBF1, PICALM, PIDD1, PIERCE1, PIGB, PIGBOS1, PIGC, PIGG, PIGK, PIGN, PIGO, PIGO-AS1, PIGQ, PIGU, PIGV, PIGW, PIGX, PIH1D2, PIK3AP1, PIK3C2A,
PIK3CA, PIK3CA-DT, PIK3CB, PIK3CG, PIK3R1, PIK3R3, PIK3R4, PIK3R5, PIK3R5-DT, PIKFYVE, PIP4K2B, PIPOX, PISD, PITHD1, PITPNA-AS1, PITPNM3, PITX1, PITX2, PIWIL4, PJA2, PJVK, PKD1, PKD1P6, PKD2, PKIB,
PKM, PKMYT1, PKN2, PKP2, PKP3, PKP4, PLA2G4E-AS1, PLAA, PLAAT3, PLAGL1, PLBD2, PLCH1, PLCL2, PLCXD2, PLD3, PLEC, PLEKHA5, PLEKHA8, PLEKHA8P1, PLEKHB2, PLEKHF2, PLEKHG2, PLEKHG4, PLEKHH3, PLEKHJ1,
PLEKHM1, PLEKHO1, PLIN2, PLK1, PLK4, PLLP, PLOD2, PLPP5, PLPP6, PLS1, PLXDC1, PLXNA2, PLXNB2, PMEL, PMEPA1, PMS1, PMS2CL, PMS2P4, PNISR, PNKD, PNKP, PNN-AS1, PNO1, PNPLA2, PNPLA4,
PNPLA7, PNPT1, PNRC1, PNRC1-DT, PNRC2, POFUT2, POFUT4, POGK, POGLUT3, POGZ, POLB, POLD1, POLD2, POLD3, POLDIP3, POLE, POLE2, POLE3, POLE4, POLG, POLG-DT, POLG2, POLI, POLN, POLR1A,
POLR1C, POLR1G, POLR1H, POLR1HASP, POLR2B, POLR2C, POLR2D, POLR2G, POLR2I, POLR2J, POLR2J3-UPK3BL2, POLR2J4, POLR2K, POLR2L, POLR2M, POLR3E, POLR3G, POLR3K, POM121, POM121L2, POMP, POMT1, POMZP3, PON2, POP4,
POP7, POR, POU2F1, POU2F2, POU3F3, POU6F1, PPA1, PPA2, PPAN, PPARA, PPAT, PPCDC, PPEF1, PPFIA1, PPFIBP1, PPFIBP2, PPHLN1, PPIA, PPIB, PPID, PPIE, PPIF, PPIG, PPIH, PPIL2,
PPIL3, PPIL6, PPIP5K2, PPM1A, PPM1B, PPM1F, PPM1K, PPM1K-DT, PPM1L, PPM1M, PPOX, PPP1CB, PPP1CC, PPP1R10, PPP1R11, PPP1R12A, PPP1R12A-AS1, PPP1R13B, PPP1R13L, PPP1R14C, PPP1R15B, PPP1R16A, PPP1R16B, PPP1R2, PPP1R21,
PPP1R36, PPP1R37, PPP1R3E, PPP1R3F, PPP1R7, PPP1R8, PPP2CA, PPP2CB, PPP2R1A, PPP2R3C, PPP2R5A, PPP2R5B, PPP2R5C, PPP2R5CP, PPP3CB-AS1, PPP3CC, PPP4R1, PPP4R2, PPP4R3A, PPP4R3B, PPP4R3B-DT, PPP5D1P, PPP6C, PPP6R1, PPP6R3,
PPRC1, PPT1, PPT2, PPWD1, PRADC1, PRAF2, PRANCR, PRC1, PRCC, PRCP, PRDM1, PRDM10, PRDM11, PRDM14, PRDM15, PRDM2, PRDM4, PRDM8, PRDX3, PRDX4, PRDX5, PREB, PRELID1, PRELID2, PRELID3A,
PREP, PREPL, PREX1, PRH1, PRH1-PRR4, PRIM1, PRKAB1, PRKAB1-AS1, PRKAB2, PRKACB, PRKAG2, PRKAR1A, PRKCD, PRKCQ, PRKCQ-AS1, PRKCSH, PRKCZ, PRKCZ-DT, PRKD3, PRKD3-DT, PRKDC, PRKN, PRKRA, PRMT1, PRMT2,
PRMT2IP, PRMT3, PRMT7, PRO1804, PROK2, PROM1, PRORP, PRORSD1P, PROSER1, PRP4K, PRPF3, PRPF31, PRPF38A, PRPF40A, PRPF40B, PRPF8, PRPSAP2, PRR11, PRR14L, PRR3, PRR4, PRR5, PRR5-ARHGAP8, PRR7, PRRC2A,
PRRC2C, PRRG2, PRRT1, PRRT3-AS1, PRSS27, PRSS57, PRTG, PRUNE1, PRXL2B, PRXL2C, PSCA, PSD, PSEN1, PSENEN, PSIP1, PSMA1, PSMA2, PSMA4, PSMA5, PSMA6, PSMB1, PSMB10, PSMB2, PSMB3, PSMB4,
PSMB5, PSMB7, PSMB8, PSMB8-AS1, PSMB9, PSMC1, PSMC2, PSMC3, PSMC3IP, PSMC5, PSMD1, PSMD11, PSMD13, PSMD14, PSMD3, PSMD5, PSMD6, PSMD8, PSMD9, PSME2, PSME3, PSMF1, PSMG2, PSMG3, PSMG3-AS1,
PSMG4, PSTK, PSTPIP2, PTBP1, PTCD1, PTCD2, PTDSS1, PTDSS2, PTEN, PTENP1, PTENP1-AS, PTER, PTGER4, PTGES2, PTGES2-DT, PTGES3, PTGFRN, PTGR3, PTGS1, PTK2B, PTMA, PTOV1, PTOV1-AS1, PTP4A1, PTPA,
PTPDC1, PTPMT1, PTPN11, PTPN12, PTPN13, PTPN18, PTPN2, PTPN23-DT, PTPN4, PTPN9, PTPRA, PTPRC, PTPRD, PTPRD-DT, PTPRE, PTS, PTTG1, PTTG1IP, PUM2, PURA, PURB, PUS1, PUS7L, PVT1, PWWP2A,
PWWP2B, PXK, PXMP2, PXN-AS1, PXT1, PYCARD, PYCR1, PYGM, PYGO2, PYM1, PYURF, QARS1, QKI, QPCTL, QRICH1, QSER1, QSOX2, QTGAL, QTRT1, QTRT2, R3HCC1, R3HDM4, RAB11A, RAB11B-AS1, RAB14,
RAB17, RAB1A, RAB24, RAB25, RAB27A, RAB27B, RAB31, RAB32, RAB33B, RAB37, RAB3IP, RAB3IP-DT, RAB40C, RAB42, RAB4A, RAB4A-AS1, RAB4B, RAB7A, RAB8A, RABEP1, RABEP2, RABGAP1, RABGAP1L, RABGAP1L-DT, RABGEF1,
RABGGTA, RABGGTB, RABL3, RACK1, RAD1, RAD21-AS1, RAD23A, RAD23B, RAD50, RAD51, RAD51-AS1, RAD51D, RAD52, RAD54L, RAD9A, RAD9B, RAE1, RAF1, RAG1, RALA, RALGDS, RAMP1, RAN, RANBP1, RANBP10,
RANBP17, RANBP9, RANGAP1, RAP2A, RAP2B, RAP2C-AS1, RAPGEF1, RAPGEF2, RARA, RARRES1, RASA1, RASAL1, RASAL2, RASAL2-AS1, RASD1, RASGRP2, RASGRP4, RASL11A, RASL11B, RASSF5, RASSF7, RAVER1, RB1-DT, RB1CC1, RBBP4,
RBBP5, RBBP6, RBCK1, RBIS, RBKS, RBL1, RBL2, RBM14, RBM14-RBM4, RBM15, RBM17, RBM22, RBM23, RBM25, RBM26, RBM26-AS1, RBM27, RBM27-POU4F3, RBM3, RBM33, RBM33-DT, RBM34, RBM39, RBM4, RBM48,
RBM4B, RBM6, RBM7, RBM8A, RBMX, RBPMS, RBPMS-AS1, RBSN, RC3H2, RCAN1, RCAN3, RCBTB2, RCC1, RCC1L, RCC2, RCCD1, RCE1, RCHY1, RCL1, RCN1, RCN2, RCOR1, RCOR2, RCOR3, RECQL5,
REEP5, REL-DT, RELT, REPIN1, REPS1, RERE, RESF1, REST, RETREG2, RETREG3, REV3L, REX1BD, REXO1, REXO2, REXO4, REXO5, RFC1, RFC2, RFC4, RFFL, RFWD3, RFX1, RFX3, RFX5, RFX5-AS1,
RFX7, RFXANK, RGCC, RGL1, RGL2, RGL4, RGP1, RGPD8, RGS10, RGS14, RGS19, RGS5, RGS9BP, RHBDD2, RHBDD3, RHBDF1, RHCE, RHEB, RHNO1, RHOB, RHOBTB3, RHOF, RHOG, RHOT1, RIBC1,
RIBC2, RIC1, RIC8B, RICTOR, RIF1, RIMKLA, RIMKLB, RIMOC1, RING1, RINT1, RIOK1, RIT1, RITA1, RMDN1, RMDN3, RMI1, RMND1, RMND5A, RMP24, RMP24P1, RMP64, RN7SK, RN7SKP35, RN7SL1, RN7SL146P,
RN7SL2, RN7SL36P, RN7SL413P, RN7SL521P, RN7SL824P, RN7SL832P, RNA5SP127, RNA5SP146, RNA5SP283, RNA5SP456, RNA5SP91, RNASE4, RNASEH1, RNASEH1-DT, RND2, RNF10, RNF103, RNF103-CHMP3, RNF11, RNF114, RNF122, RNF123, RNF125, RNF13, RNF130,
RNF135, RNF138, RNF139, RNF139-DT, RNF14, RNF144A, RNF145, RNF168, RNF169, RNF187, RNF19A, RNF2, RNF213-AS1, RNF214, RNF216, RNF216P1, RNF217, RNF220, RNF26, RNF31, RNF32, RNF32-DT, RNF38, RNF4, RNF40,
RNF44, RNF5, RNF6, RNF7, RNFT1, RNFT1-DT, RNH1, RNMT, RNPC3-DT, RNPEP, RNPS1, RNU1-1, RNU1-2, RNU11, RNU12, RNU2-17P, RNU2-2, RNU2-37P, RNU2-63P, RNU4-1, RNU4-2, RNU4-25P, RNU4-48P, RNU5B-1, RNU5E-1,
RNU5E-6P, RNU6-1, RNU6-1104P, RNU6-1143P, RNU6-1223P, RNU6-2, RNU6-628P, RNU6-92P, RNU6ATAC, RNU6ATAC32P, RNU7-27P, RNU7-60P, RNU7-90P, RNVU1-14, RNVU1-27, RNY4, RO60, ROBO3, ROCK1, ROCK1P1, ROCK2, ROM1, ROMO1, ROPN1L, RORA-AS1,
RP9, RP9P, RPA3, RPAIN, RPAP2, RPAP3, RPF2, RPGR, RPH3AL, RPL10, RPL11, RPL12P25, RPL13, RPL13A, RPL13P5, RPL14, RPL15, RPL17, RPL17-C18orf32, RPL18, RPL18A, RPL19, RPL19P14, RPL22L1, RPL23,
RPL23A, RPL23AP65, RPL23AP79, RPL24, RPL26, RPL26L1, RPL26L1-AS1, RPL27, RPL27A, RPL28, RPL29, RPL3, RPL30, RPL31, RPL32, RPL32P3, RPL34-DT, RPL35, RPL35A, RPL36, RPL36A, RPL36A-HNRNPH2, RPL36AL, RPL36AP27, RPL36AP47,
RPL37, RPL37P13, RPL38, RPL4, RPL41, RPL5, RPL6, RPL7, RPL7A, RPL7L1, RPL8, RPL9, RPLP2, RPLP2P4, RPN1, RPP38, RPP38-DT, RPP40, RPPH1, RPRD1B, RPRD2, RPS10, RPS13, RPS14, RPS15,
RPS15A, RPS16, RPS18, RPS19, RPS2, RPS20, RPS21, RPS21-DT, RPS24, RPS25, RPS26, RPS27, RPS27L, RPS28, RPS29, RPS3, RPS3A, RPS4X, RPS6KA3, RPS6KA5, RPS6KB1, RPS6KL1, RPS7, RPS9, RPSAP31,
RRAGA, RRAGC-DT, RRAS, RRAS2, RREB1, RRM2, RRM2B, RRP1, RRP12, RRP15, RRS1, RRS1-DT, RSAD1, RSBN1, RSBN1L, RSL1D1, RSL24D1, RSRP1, RSU1, RTF1, RTL10, RTL8B, RTN4, RTP4, RTRAF,
RTTN, RUBCN, RUFY2, RUNDC3A, RUNX3, RUSF1, RUSF1-DT, RUVBL1, RUVBL1-AS1, RUVBL2, RWDD1, RWDD2A, RWDD3, RWDD3-DT, RWDD4, RXRA, RXYLT1, S100A4, S100PBP, S1PR1, S1PR2, S1PR4, SAAL1, SAC3D1, SACK1D,
SACK1E, SACM1L, SAE1, SAFB, SAMD11, SAMD13, SAMD4B, SAMD8, SANBR, SAP18, SAP30, SAP30-DT, SAP30BP, SAR1B, SARAF, SARS1, SARS2, SART1, SASS6, SAT1, SAT1-DT, SAV1, SAXO2, SBDS, SBF2,
SBF2-AS1, SBNO1, SBNO1-AS1, SCAANT1, SCAF1, SCAF11, SCAF4, SCAF8, SCAMP1, SCAMP5, SCAPER, SCARB2, SCARNA13, SCARNA16, SCARNA2, SCG5, SCLT1, SCMH1, SCMH1-DT, SCML2, SCML4, SCO2, SCPEP1, SCRIB, SCRN1,
SCRT1, SCTR-AS1, SCYL2, SCYL3, SDAD1, SDAD1P1, SDCBP2, SDE2, SDF2, SDHAF1, SDHAF2, SDHAF3, SDHAP1, SDHAP2, SDHC, SDHD, SDK1, SDR39U1, SEC11C, SEC14L1, SEC14L2, SEC1P, SEC22A, SEC22B, SEC22C,
SEC23A, SEC23A-AS1, SEC23B, SEC24A, SEC24B, SEC24C, SEC31A, SEC61A1, SEC61A2, SEC61B, SEC62, SEC63, SECISBP2, SECISBP2L, SELENOF, SELENOH, SELENOM, SELENOOLP, SELL, SEMA3C, SEMA4C, SENP1, SENP2, SENP5, SENP6,
SENP8, SEPHS1, SEPSECS, SEPTIN1, SEPTIN11, SEPTIN2, SEPTIN7, SEPTIN7-DT, SEPTIN7P13, SERAC1, SERF2, SERINC3, SERP1, SERPINH1, SERPINI1, SESN1, SESN2, SESN3, SESTD1, SET, SETD1B, SETD2, SETD5, SETD6, SETD9,
SETDB1, SETDB2, SETMAR, SETX, SF1, SF3A2, SF3B1, SF3B3, SF3B4, SFI1, SFMBT1, SFMBT2, SFT2D1, SFT2D2, SFT2D3, SFXN2, SFXN5, SGF29, SGK1, SGK3, SGMS1, SGO1, SGO1P1, SGPL1, SGSM1,
SGSM3, SGTA, SH2B1, SH2B3, SH3BGR, SH3BGRL, SH3BP2, SH3BP5L, SH3D19, SH3GL1, SH3GLB1, SH3PXD2A, SH3RF1, SH3RF2, SH3YL1, SHARPIN, SHC1, SHC4, SHCBP1, SHF, SHFL, SHISAL2A, SHLD1, SHLD2, SHLD3,
SHOC2, SHQ1, SIAH2, SIDT2, SIGIRR, SIK2, SIL1, SIN3A, SINHCAF, SIPA1, SIPA1L1, SIRT1, SIRT3, SIRT5, SIRT6, SKA2, SKA3, SKAP2, SKIC2, SKIC3, SKIDA1, SKP1, SLC10A7, SLC11A2, SLC12A9,
SLC15A3, SLC16A5, SLC16A6, SLC16A7, SLC18B1, SLC19A1, SLC1A4, SLC1A5, SLC20A1, SLC20A2, SLC22A23, SLC24A1, SLC25A11, SLC25A12, SLC25A14, SLC25A16, SLC25A19, SLC25A22, SLC25A26, SLC25A28, SLC25A29, SLC25A3, SLC25A36, SLC25A39, SLC25A4,
SLC25A40, SLC25A42, SLC25A44, SLC25A45, SLC25A5, SLC25A5-AS1, SLC25A51, SLC25A53, SLC25A6, SLC26A5, SLC27A3, SLC27A4, SLC27A5, SLC27A6, SLC29A1, SLC29A2, SLC2A1-DT, SLC2A3, SLC2A4, SLC2A4RG, SLC30A5, SLC30A6, SLC30A6-DT, SLC33A2, SLC35A2,
SLC35A3, SLC35A4, SLC35A5, SLC35B1, SLC35B2, SLC35B4, SLC35D1, SLC35E3, SLC35F2, SLC35F5, SLC35F6, SLC35H1, SLC36A4, SLC38A1, SLC38A10, SLC38A2, SLC38A6, SLC39A10, SLC39A13, SLC39A3, SLC39A6, SLC39A7, SLC39A8, SLC39A9, SLC3A2,
SLC40A1, SLC41A3, SLC41A3-AS1, SLC43A2, SLC44A1, SLC44A3, SLC44A3-AS1, SLC4A1AP, SLC4A7, SLC50A1, SLC52A2, SLC5A6, SLC60A2-DT, SLC66A3, SLC6A15, SLC6A6, SLC71A1, SLC75A1, SLC7A11, SLC7A5, SLC7A5P1, SLC7A6, SLC7A6OS, SLC7A7, SLC9A1,
SLC9A2, SLC9A5, SLC9A6, SLC9B2, SLC9D1, SLCO4C1, SLF1, SLF2, SLFN5, SLIRP-OT1, SLK, SLTM, SLU7, SLX4, SLX4IP, SMAD1, SMAD2, SMAD4, SMAD7, SMAP1, SMAP2, SMARCA2, SMARCA4, SMARCAD1, SMARCAD1-DT,
SMARCAL1, SMARCC1, SMARCC2, SMARCD2, SMARCD3, SMARCE1, SMC1A, SMC1B, SMC6, SMCO4, SMDT1, SMG1P1, SMG1P3, SMG1P5, SMG7, SMG7-AS1, SMIM10L1, SMIM12, SMIM13, SMIM14, SMIM14-DT, SMIM15, SMIM19, SMIM20, SMIM29,
SMIM35, SMKR1, SMPD2, SMPD4, SMPD4BP, SMTN, SMURF2, SMYD4, SMYD5, SNAP23, SNAP91, SNAPC2, SNAPC3, SNAPC5, SNCA, SNF8, SNHG1, SNHG10, SNHG11, SNHG12, SNHG15, SNHG17, SNHG20, SNHG25, SNHG26,
SNHG29, SNHG33, SNHG7, SNIP1, SNORA13, SNORA14B, SNORA16A, SNORA21, SNORA29, SNORA50C, SNORA57, SNORA70, SNORA73A, SNORA73B, SNORA78, SNORA7A, SNORA80B, SNORA80D, SNORA84, SNORA9, SNORD101, SNORD104, SNORD105, SNORD12B, SNORD12C,
SNORD15A, SNORD17, SNORD2, SNORD24, SNORD25, SNORD26, SNORD27, SNORD28, SNORD35B, SNORD36B, SNORD42B, SNORD43, SNORD45A, SNORD45C, SNORD46, SNORD49A, SNORD54, SNORD55, SNORD58A, SNORD58B, SNORD59A, SNORD60, SNORD61, SNORD84, SNORD95,
SNORD98, SNRNP200, SNRNP25, SNRNP27, SNRNP35, SNRNP70, SNRPA, SNRPA1, SNRPA1-DT, SNRPB, SNRPB2, SNRPC, SNRPD1, SNRPD2, SNRPD3, SNRPE, SNRPG, SNU13, SNUPN, SNX1, SNX10, SNX10-AS1, SNX13, SNX15, SNX16,
SNX17, SNX18, SNX25, SNX27, SNX3, SNX32, SNX5, SNX8, SOCS2, SOCS2-AS1, SOCS3, SOCS3-DT, SOCS4, SOCS5, SOCS7, SOD1, SOD2, SORBS1, SORBS3, SORT1, SOS1, SOS2, SOX11, SOX12, SOX17,
SOX6, SP1, SP100, SP110, SP3, SP4, SPACA6, SPACA9, SPAG1, SPAG4, SPAG5, SPAG6, SPAG7, SPAG9, SPART, SPART-AS1, SPAST, SPATA13, SPATA17, SPATA33, SPCS1, SPDL1, SPECC1, SPECC1-DT, SPEF2,
SPG11, SPG21, SPHK2, SPI1, SPICE1, SPIN1, SPINK2, SPIRE1, SPNS1, SPON2, SPOPL, SPOUT1, SPPL2A, SPPL3, SPRED2, SPRTN, SPRY1, SPRYD3, SPRYD7, SPSB3, SPTAN1, SPTB, SPTBN1, SPTLC1, SPTY2D1,
SRA1, SRBD1, SRCAP, SRD5A1, SRD5A3, SRD5A3-AS1, SREBF1, SREK1, SRFBP1, SRGAP3, SRI, SRP14, SRP19, SRPK1, SRPRB, SRRD, SRRM1, SRRM2, SRRM2-AS1, SRRM3, SRRM5, SRRT, SRSF1, SRSF10, SRSF11,
SRSF2, SRSF3, SRSF5, SRSF6, SRSF8, SRXN1, SS18, SSB, SSBP1, SSBP2, SSBP3, SSBP4, SSC4D, SSH3, SSNA1, SSU72, SSU72-AS1, SSX2IP, ST18, ST20, ST3GAL2, ST3GAL4, ST3GAL5, ST3GAL6, ST6GAL1,
ST6GALNAC4, ST7-OT4, ST7L, ST8SIA4, ST8SIA6, STAG1, STAG1-DT, STAG2, STAG3L4, STAG3L5P, STAM, STAM2, STAMBP, STAP1, STAP2, STARD3, STARD5, STARD9, STAT1, STAT5A, STAT6, STAU1, STAU2, STIL, STIM1,
STIM2, STIM2-AS1, STING1, STIP1, STK10, STK17A, STK17B, STK25, STK3, STK32C, STK35, STK4-DT, STK40, STKLD1, STMN1, STMP1, STN1, STOML2, STON2, STPG2, STRADA, STRADB, STRAP, STRN, STRN4,
STT3B, STX11, STX16, STX16-NPEPL1, STX17, STX18, STX18-AS1, STX2, STX4, STX5, STX5-DT, STX6, STX8, STXBP2, STXBP3, STXBP5, STXBP5-AS1, STYK1, SUB1, SUCLG1, SUCLG2-DT, SUCO, SUDS3, SUGP1, SUGP2,
SUGT1, SUGT1-DT, SUGT1P1, SUGT1P3, SUGT1P4-STRA6LP, SUGT1P4-STRA6LP-CCDC180, SUMO2, SUMO3, SUMO4, SUOX, SUPT3H, SUPT4H1, SUPT5H, SUPT6H, SUPT7L, SURF4, SUV39H1, SUV39H2, SUZ12, SVIP, SWSAP1, SWT1, SYAP1, SYDE2, SYF2,
SYK, SYMPK, SYNCRIP, SYNE1, SYNGAP1, SYNGR4, SYNJ1, SYNRG, SYS1, SYS1-DBNDD2, SYT11, SYT9-AS1, SYVN1, SZRD1, TAB1, TAB2, TAB3, TACC1, TACC3, TACO1, TACR2, TADA2A, TADA3, TAF12, TAF1C,
TAF1D, TAF3, TAF4B, TAF5, TAF6, TAF6L, TAF8, TAFA2, TAGLN2, TAMM41, TANGO6, TANK, TAOK1, TAPBP, TAPBPL, TAPT1, TAPT1-AS1, TARDBP, TARID, TARS2, TARS3, TASOR, TASP1, TATDN1, TATDN2,
TAX1BP1-AS1, TBC1D10B, TBC1D13, TBC1D14, TBC1D16, TBC1D19, TBC1D24, TBC1D25, TBC1D28, TBC1D32, TBC1D5, TBC1D8, TBC1D9, TBCB, TBCC, TBCCD1, TBCD, TBCK, TBKBP1, TBL1X, TBL1XR1, TBL2, TBL3, TBP, TBPL1,
TBX21, TBX5, TBX6, TBXAS1, TC2N, TCAM1P, TCEA2, TCEANC2, TCF12, TCF19, TCF25, TCF3, TCF4, TCF7L2, TCHP, TCP1, TCP11L1, TCP11L2, TCTA, TDH, TDP1, TDRD3, TDRD7, TECR, TEDC1,
TEF, TEFM, TELO2, TEN1, TEN1-CDK3, TENT2, TENT4A, TENT4B, TENT5C-DT, TERF2, TESC, TESMIN, TET2, TET3, TEX10, TEX22, TEX264, TEX30, TEX9, TF, TFAM, TFAP2A, TFAP2E-AS1, TFAP4, TFB1M,
TFCP2, TFDP1, TFEB, TFEC, TFG, TFIP11, TFIP11-DT, TFPT, TFRC, TGFB3, TGIF1, TGIF2, TGIF2-RAB5IF, TGOLN2, TGS1, THADA, THAP1, THAP2, THAP3, THAP4, THAP5, THAP6, THAP8, THBS1, THBS3,
THBS3-AS1, THBS4, THEM4, THEM6, THNSL1, THOC1, THOC5, THOC7, THRAP3, THSD1, THUMPD2, THUMPD3, THUMPD3-AS1, TIA1, TIAL1, TIGAR, TIGD2, TIGD7, TIMM10, TIMM13, TIMM21, TIMM22, TIMM44, TIMM8B, TIMM9,
TIMMDC1, TINF2, TIPARP, TJP3, TK1, TK2, TKFC, TLCD3A, TLCD3B, TLE2, TLE4, TLE5, TLK1, TLK2, TLN2, TLX2, TM2D1, TM2D2, TM2D3, TM4SF19-AS1, TM7SF2, TM7SF3, TM9SF1, TM9SF3, TM9SF4,
TMA16, TMA7, TMBIM4, TMBIM6, TMC6, TMCC1, TMCC1-DT, TMCC2, TMCO1, TMED1, TMED2, TMED3, TMED5, TMED7, TMED7-TICAM2, TMED9, TMEM106B, TMEM109-DT, TMEM11, TMEM11-DT, TMEM114, TMEM115, TMEM116, TMEM123, TMEM123-DT,
TMEM127, TMEM128, TMEM129, TMEM131, TMEM131L, TMEM134, TMEM138, TMEM143, TMEM144, TMEM147-AS1, TMEM14B, TMEM14B-DT, TMEM156, TMEM161B, TMEM161B-DT, TMEM164, TMEM165, TMEM167A, TMEM167B, TMEM168, TMEM169, TMEM170A, TMEM175, TMEM179B, TMEM18,
TMEM186, TMEM187, TMEM198, TMEM198B, TMEM200B, TMEM201, TMEM203, TMEM208, TMEM219, TMEM222, TMEM223, TMEM230, TMEM231, TMEM242, TMEM248, TMEM250, TMEM254, TMEM258, TMEM259, TMEM263, TMEM263-DT, TMEM267, TMEM268, TMEM33, TMEM35B,
TMEM38B, TMEM41A, TMEM41B, TMEM42, TMEM50B, TMEM53, TMEM59, TMEM60, TMEM62, TMEM68, TMEM69, TMEM70, TMEM80, TMEM87A, TMEM9, TMEM97, TMEM9B, TMPO, TMPO-AS1, TMPOP2, TMPPE, TMSB4X, TMTC4, TMX3, TNFAIP3,
TNFRSF10A, TNFRSF10A-DT, TNFRSF19, TNFRSF21, TNFSF10, TNIP1, TNIP2, TNKS2-DT, TNPO1, TNPO2, TNPO3, TNRC18, TNRC6A, TNRC6B, TNS3, TOE1, TOGARAM1, TOM1L2, TOMM22, TOMM34, TOMM5, TOMM6, TOMM7, TOMM70, TONSL,
TOP2B, TOP3B, TOPBP1, TOR1A, TOR1AIP1, TOR1AIP2, TOR1B, TOR2A, TOR3A, TOR4A, TOX-DT, TP53BP2, TP53I3, TP53TG5, TPD52L1, TPD52L2, TPGS2, TPI1, TPI1P2, TPK1, TPM1, TPM4, TPMT, TPP2, TPPP2,
TPR, TPRA1, TPRN, TPST2, TPT1, TPTEP1, TRA2A, TRA2B, TRAF2, TRAF3IP2, TRAF3IP2-AS1, TRAF4, TRAF6, TRAF7, TRAK1, TRAK2, TRAM2, TRAM2-AS1, TRAP1, TRAPPC1, TRAPPC11, TRAPPC12, TRAPPC2, TRAPPC2B, TRAPPC3,
TRAPPC4, TRAPPC5, TRAPPC6A, TRAPPC6B, TRAPPC8, TRAPPC9, TRAV34, TRBJ2-5, TRBJ2-6, TRBJ2-7, TRBV13, TRDMT1, TREML2, TRERF1, TREX2, TRIAP1, TRIB3, TRIM11, TRIM13, TRIM14, TRIM22, TRIM24, TRIM25, TRIM28, TRIM33,
TRIM37, TRIM39, TRIM41, TRIM46, TRIM52, TRIM59, TRIM65, TRIM8, TRIP12, TRIP13, TRIP4, TRIP6, TRIR, TRMT10A, TRMT112, TRMT13, TRMT2A, TRMT44, TRMT5, TRMT6, TRMT61A, TRMT61B, TRMT9B, TRNT1, TRPC1,
TRPC4AP, TRPM6, TRPM7, TRUB2, TSC1, TSC22D1, TSC22D3, TSC22D4, TSEN34, TSEN54, TSFM, TSG101, TSGA10, TSLIG1, TSLIG3B, TSLIG3C, TSN, TSNAX, TSNAX-DT, TSNAXIP1, TSPAN10, TSPAN2, TSPAN32, TSPAN4, TSPAN9,
TSPYL4, TSR3, TSSC4, TSSK3, TSSK6, TST, TSTD3, TTBK2, TTC13, TTC14, TTC14-DT, TTC16, TTC17, TTC19, TTC21A, TTC21B, TTC27, TTC28, TTC31, TTC32, TTC33, TTC4, TTC7A, TTI1, TTLL11,
TTLL12, TTLL4, TTLL5, TTLL8, TTLL9, TTYH2, TUB, TUBA1A, TUBA1B, TUBA1C, TUBA8, TUBB, TUBB2B, TUBB4B, TUBD1, TUBE1, TUBG1, TUBGCP2, TUBGCP3, TUBGCP6, TUFM, TUG1, TULP3, TULP4, TUT1,
TUT4, TUT7, TVP23B, TWF1, TWF2, TWF2-DT, TXLNA, TXN2, TXNDC11, TXNDC12, TXNDC15, TXNDC16, TXNIP, TXNL1, TXNRD1, TXNRD2, TYMS, TYW2, TYW5, TZMP1, U2AF1L4, U2AF2, U2SURP, U2SURP-AS1, UAP1,
UAP1L1, UBA1, UBA2, UBA52, UBAC2, UBAP1, UBAP2, UBAP2L, UBB, UBC, UBE2C, UBE2D2, UBE2D3, UBE2E1, UBE2E2, UBE2E2-DT, UBE2E3, UBE2F, UBE2F-SCLY, UBE2G1, UBE2H, UBE2I, UBE2J1, UBE2J2, UBE2K,
UBE2L3, UBE2L5, UBE2M, UBE2N, UBE2O, UBE2Q2, UBE2Q2P1, UBE2R2, UBE2S, UBE2T, UBE2V2, UBE2Z, UBE3A, UBE3B, UBE3C, UBE3D, UBE4B, UBFD1, UBIAD1, UBL7, UBL7-DT, UBN1, UBP1, UBQLN1, UBQLN1-AS1,
UBQLN2, UBR1, UBR2, UBR3, UBR4, UBTD1, UBTF, UBXN2A, UBXN2B, UBXN7, UBXN8, UCHL1-DT, UCHL5, UCKL1, UCP2, UFD1-AS1, UFL1, UFM1, UGCG, UGDH, UGDH-AS1, UGGT1, UGP2, UHMK1, UHRF1,
UIMC1, ULK3, UMAD1, UMPS, UNC13D, UNC45A, UNC50, UNC79, UNC93B1, UNK, UNKL, UPF1, UPF2, UPP2, UQCC1, UQCC3, UQCC6, UQCRB, UQCRB-AS1, UQCRC2, UQCRH, UQCRQ, URB1, UROD, USE1,
USF1, USF2, USO1, USP1, USP10, USP11, USP12, USP13, USP14, USP15, USP19, USP2, USP2-AS1, USP20, USP21, USP22, USP24, USP25, USP28, USP3, USP30, USP32, USP34, USP34-DT, USP35,
USP36, USP37, USP39, USP40, USP42, USP46, USP46-DT, USP47, USP48, USP5, USP53, USP54, USP6NL, USP6NL-AS1, USP9X, USPL1, UTP14A, UTP25, UTP4, UTS2B, UTY, UVSSA, UXS1, VAC14, VAMP8,
VAPA, VARS1, VARS2, VASP, VAV1, VAV3, VCF1, VCP, VCPIP1, VCPKMT, VEGFA, VEZF1, VEZT, VHL, VIM, VIM-AS1, VIPAS39, VIPR1, VLDLR, VLDLR-AS1, VMA21, VMA22, VMAC, VMP1, VPS13A,
VPS13A-AS1, VPS13B, VPS13B-DT, VPS13C, VPS26A, VPS26C, VPS28, VPS29, VPS33A, VPS35, VPS36, VPS37A, VPS37B, VPS37C, VPS37D, VPS41, VPS45, VPS4B, VPS50, VPS52, VPS53, VPS72, VPS8, VRK1, VRK3,
VSIG10, VTA1, VTI1A, VTI1B, VWA5A, VWA8, VWA8-AS1, VWDE, WAC, WAPL, WAPL-DT, WARS2, WARS2-AS1, WAS, WASF1, WASF2, WASHC2C, WASHC2FP, WBP2, WBP4, WDFY1, WDFY2, WDFY4, WDHD1, WDPCP,
WDR1, WDR11, WDR11-DT, WDR13, WDR18, WDR20, WDR24, WDR27, WDR33, WDR35-DT, WDR36, WDR37, WDR38, WDR4, WDR41, WDR43, WDR44, WDR46, WDR47, WDR48, WDR53, WDR54, WDR59, WDR5B, WDR5B-DT,
WDR6, WDR62, WDR70, WDR73, WDR74, WDR76, WDR77, WDR81, WDR82, WDR83, WDR83OS, WDR89, WDR90, WDR91, WDSUB1, WEE1, WEE2-AS1, WFDC3, WHR1, WHRN, WIF1, WIPF1, WIPF2, WIPI2, WNK1,
WRAP53, WRAP73, WRNIP1, WSB1, WT1, WT1-AS, WTAP, WWP1-AS1, WWTR1, WWTR1-AS1, XKR6, XKR9, XPNPEP1, XPO1, XPO6, XPO7, XPOT, XRCC1, XRCC4, XRCC6, XRN1, XRN2, XTBD1, XXYLT1, XXYLT1-AS2,
XYLB, YAF2, YARS1, YBEY, YBX1, YBX3, YIF1B, YIPF3, YIPF4, YIPF6, YJU2, YKT6, YLPM1, YME1L1, YOD1, YPEL1, YPEL2, YPEL4, YPEL5, YRDC, YTHDC1, YTHDC2, YTHDF2, YTHDF3, YWHAB,
YWHAE, YWHAH, YWHAQ, YWHAZ, YY1, YY1AP1, Y_RNA, Z93241.1, Z95114.4, Z98752.4, Z99572.1, Z99774.1, ZAR1L, ZBED11, ZBED3-AS1, ZBED4, ZBED5, ZBED5-AS1, ZBED8L, ZBTB1, ZBTB10, ZBTB11-AS1, ZBTB14, ZBTB18, ZBTB20,
ZBTB24, ZBTB25, ZBTB3, ZBTB34, ZBTB35, ZBTB37, ZBTB38, ZBTB4, ZBTB41, ZBTB44, ZBTB44-DT, ZBTB48, ZBTB5, ZBTB7A, ZBTB7B, ZC3H10, ZC3H15, ZC3H4, ZC3H6, ZC3H7A, ZC3H7B, ZC3HAV1, ZC3HC1, ZCCHC2, ZCCHC4,
ZCCHC7, ZCCHC8, ZCRB1, ZCWPW1, ZCWPW2, ZDHHC12, ZDHHC17, ZDHHC20, ZDHHC23, ZDHHC3, ZDHHC4, ZDHHC5, ZDHHC6, ZDHHC7, ZDHHC8, ZEB2, ZER1, ZFAND2A, ZFAND2A-DT, ZFAND3, ZFAND3-DT, ZFAND4, ZFAND5, ZFAND6, ZFAS1,
ZFAT, ZFC3H1, ZFHX3, ZFP1, ZFP28, ZFP28-DT, ZFP30, ZFP36L1, ZFP36L2, ZFP37, ZFP41, ZFP62, ZFP69, ZFP90, ZFP91, ZFPL1, ZFPM1, ZFPM2, ZFR, ZFR2, ZFTA, ZFTRAF1, ZFX, ZFX-AS1, ZFYVE1,
ZFYVE19, ZFYVE21, ZFYVE28, ZFYVE9, ZGPAT, ZGRF1, ZHX2, ZKSCAN1, ZKSCAN2, ZKSCAN3, ZKSCAN4, ZKSCAN7, ZMAT1, ZMIZ1, ZMIZ1-AS1, ZMIZ2, ZMPSTE24, ZMYM2, ZMYM3, ZMYM4, ZMYM5, ZMYND11, ZNF10, ZNF101, ZNF106,
ZNF12, ZNF135, ZNF136, ZNF140, ZNF141, ZNF143, ZNF143-AS1, ZNF148, ZNF160, ZNF165, ZNF174, ZNF18, ZNF180, ZNF184, ZNF189, ZNF19, ZNF200, ZNF207, ZNF213-AS1, ZNF217, ZNF219, ZNF22-AS1, ZNF227, ZNF232, ZNF232-AS1,
ZNF234, ZNF236, ZNF236-DT, ZNF25, ZNF25-DT, ZNF250, ZNF254, ZNF256, ZNF260, ZNF263, ZNF264, ZNF266, ZNF267, ZNF271P, ZNF273, ZNF274, ZNF277, ZNF280D, ZNF292, ZNF3, ZNF302, ZNF317, ZNF32, ZNF321P, ZNF324B,
ZNF326, ZNF329, ZNF331, ZNF333, ZNF335, ZNF33A, ZNF33B, ZNF341-AS1, ZNF350, ZNF354A, ZNF354B, ZNF354C, ZNF367, ZNF384, ZNF391, ZNF397, ZNF398, ZNF407-AS1, ZNF408, ZNF410, ZNF417, ZNF418, ZNF419, ZNF420, ZNF425,
ZNF426, ZNF426-DT, ZNF428, ZNF429, ZNF432, ZNF433, ZNF433-AS1, ZNF436, ZNF436-AS1, ZNF438, ZNF444, ZNF446, ZNF451, ZNF460, ZNF460-AS1, ZNF461, ZNF462, ZNF473, ZNF48, ZNF487, ZNF490, ZNF492, ZNF493, ZNF500, ZNF507,
ZNF511, ZNF511-PRAP1, ZNF512, ZNF513, ZNF516, ZNF516-AS1, ZNF517, ZNF518A, ZNF518B, ZNF521, ZNF524, ZNF525, ZNF526, ZNF529, ZNF529-AS1, ZNF540, ZNF542P, ZNF547, ZNF548, ZNF549, ZNF558, ZNF559, ZNF559-ZNF177, ZNF561, ZNF561-AS1,
ZNF562, ZNF565, ZNF566, ZNF566-AS1, ZNF568, ZNF569, ZNF570, ZNF571, ZNF571-AS1, ZNF573, ZNF574, ZNF576, ZNF579, ZNF580, ZNF584, ZNF585B, ZNF587B, ZNF593, ZNF594, ZNF594-DT, ZNF596, ZNF598, ZNF606, ZNF606-AS1, ZNF607,
ZNF609, ZNF613, ZNF614, ZNF615, ZNF616, ZNF621, ZNF623, ZNF627, ZNF639, ZNF641, ZNF644, ZNF646, ZNF649, ZNF652, ZNF652-AS1, ZNF653, ZNF66, ZNF667, ZNF667-AS1, ZNF668, ZNF675, ZNF677, ZNF681, ZNF682, ZNF684,
ZNF687, ZNF687-AS1, ZNF688, ZNF692, ZNF692-DT, ZNF695, ZNF7, ZNF706, ZNF710, ZNF711, ZNF721, ZNF74, ZNF746, ZNF747, ZNF747-DT, ZNF749, ZNF75A, ZNF76, ZNF764, ZNF765, ZNF767P, ZNF768, ZNF77, ZNF770, ZNF773,
ZNF775, ZNF780A, ZNF782, ZNF783, ZNF784, ZNF786, ZNF789, ZNF790, ZNF790-AS1, ZNF791, ZNF793, ZNF8, ZNF8-DT, ZNF8-ERVK3-1, ZNF800, ZNF808, ZNF814, ZNF821, ZNF829, ZNF830, ZNF837, ZNF839, ZNF843, ZNF85, ZNF862,
ZNF865, ZNF875, ZNF879, ZNF880, ZNF891, ZNF892, ZNF91, ZNF93, ZNFX1, ZNHIT2, ZNRF1, ZNRF2, ZNRF3, ZPR1, ZRANB2, ZRANB2-DT, ZSCAN12, ZSCAN18, ZSCAN21, ZSCAN22, ZSCAN29, ZSCAN30, ZSCAN31, ZSCAN32, ZSCAN5A,
ZSCAN5A-AS1, ZSWIM1, ZSWIM4, ZSWIM6, ZSWIM7, ZSWIM9, ZWILCH, ZXDC, ZYG11B, ZYX, ZZEF1, ZZZ3

Factor: MLLT3 (MLLT3 super elongation complex subunit)
